# SETDB1 U2OS HG19

Organism: Homo sapiens
Source: ChEA3, ENCODE ChIP-seq library
Content: genes bound by the factor in one ENCODE ChIP-seq experiment

Putative targets (1807):
AARS2, AASDH, AATF, ABCA17P, ABCA3, ABCB6, ABCB8, ABCC10, ABCD2, ABHD10, ABHD17B, ABHD3, ABHD5, ABLIM3, ACADL, ACAT1, ACBD6, ACOT13, ACOX3, ACP1, ACP3, ACSM3, ACTBL2, ACTL8, ADAT2,
ADGRF4, ADNP2, ADSS2, AGBL3, AGPAT4, AGPS, AHR, AIFM1, AIMP2, AIP, AK2, AK9, AKIRIN2, AKR1A1, AKR1B1, AKR1D1, ALDH3B2, ALDH7A1, ALG10, ALG10B, ALG13, ALG1L1P, ALG8, ALKBH2, ALKBH3,
AMOTL1, ANAPC7, ANGPT1, ANK2, ANKRD13C, ANKRD13C-DT, ANKRD31, ANKRD46, ANKRD49, ANKRD54, ANLN, AP1AR, AP1S2, AP3M2, AP3S1, APBB3, APEH, APEX1, ARB2A, ARB2BP, ARF4, ARFGAP3, ARHGAP1, ARHGAP11A, ARHGAP18,
ARHGAP39, ARID4A, ARL1, ARL2, ARL2-SNX15, ARL4A, ARL6IP1, ARMC1, ARMC5, ARMCX5, ARMCX5-GPRASP2, ARNT, ARSK, ASAH2B, ASCC3, ASF1B, ASH2L, ASNSD1, ASPM, ATAD2, ATF4, ATF7IP, ATF7IP2, ATG12, ATG14,
ATG16L1, ATG4C, ATG5, ATIC, ATL3, ATP5MC3, ATP5PB, ATP6V0E2, ATP6V1A, ATP6V1D, ATR, ATXN7L3B, AURKA, AZI2, B3GALNT2, B3GAT3, BAAT, BABAM1, BBS1, BBS10, BCAS3, BCHE, BCKDHB, BCL7B, BCLAF1,
BDNF-AS, BIRC5, BLTP3B, BMS1, BNIP3L, BOLA1, BORA, BPGM, BPNT1, BRCA1, BRD8, BRF2, BRIP1, BROX, BRS3, BRWD1, BRWD3, BSDC1, BTAF1, BTBD10, BTD, BUB1, BUB3, BYSL, C1GALT1,
C2CD4A, C2CD5, C3AR1, CA5BP1, CAB39L, CACYBP, CAHM, CALCRL, CALHM5, CALM2, CAMLG, CAMTA1, CAND1, CARD8, CARD8-AS1, CARF, CASP2, CAT, CBX5, CC2D1A, CCDC102B, CCDC126, CCDC144BP, CCDC15, CCDC150,
CCDC163, CCDC191, CCDC39, CCDC43, CCDC47, CCDC59, CCDC7, CCDC71, CCDC71L, CCDC80, CCDC83, CCDC87, CCDC89, CCNB1, CCNB2, CCNC, CCNG1, CCNG2, CCNH, CCNJ, CCNL1, CCNT1, CCS, CCT6B, CCT8,
CD2BP2, CD55, CD8A, CDA, CDC14B, CDC25B, CDC27, CDC45, CDC50A, CDC7, CDCA2, CDCA7, CDIPT, CDK1, CDK11A, CDK11B, CDK12, CDK20, CDK5RAP2, CDK5RAP3, CDKL2, CDKL3, CDKN1C, CDKN3, CEBPA,
CENATAC, CENPA, CENPE, CENPF, CENPH, CENPL, CENPM, CENPP, CENPQ, CENPU, CENPW, CEP120, CEP126, CEP162, CEP20, CEP295, CEP350, CEP70, CEP83, CEP85L, CEP95, CFAP36, CFDP1, CGA, CHCHD2,
CHCHD5, CHDH, CHMP3, CHP1, CIP2A, CISD1, CISD2, CKAP2L, CKLF, CKLF-CMTM1, CKS1B, CKS2, CLCC1, CLCN4, CLCN7, CLDN12, CLGN, CLK4, CLPB, CLTB, CLTC, CMTR2, CNNM2, CNPY3, CNTD1,
CNTLN, COA3, COA7, COASY, COG8, COL12A1, COL4A5, COL4A6, COMMD2, COMMD6, COPB2, COPS4, COPS7A, COPS8, COQ10B, COQ2, COQ3, COQ6, COX16, COX17, COX7A2, COX7B, COX7C, COX8A, CPPED1,
CPSF7, CREB3L2, CREB3L4, CRLF3, CRYZ, CSNK1G3, CSTF1, CSTF2T, CSTF3, CTNNB1, CTPS1, CTR9, CUL4B, CWC22, CWC27, CWF19L2, CYB561A3, CYB561D2, CYB5B, CYB5D2, CYCS, CYP2R1, CYP2U1, CYP4X1, CYP51A1,
CYYR1, DANCR, DARS1, DARS2, DBF4B, DBP, DBR1, DCAF11, DCAF16, DCBLD2, DCK, DCLRE1C, DCP1B, DCP2, DCTN1, DCTN4, DCTN5, DCTPP1, DDOST, DDX10, DDX11, DDX11L2, DDX18, DDX21, DDX3X,
DDX42, DDX46, DDX50, DEPDC1, DEPDC1B, DERL3, DET1, DFFA, DGAT2, DGCR8, DGKE, DGUOK, DHDDS, DHFR2, DHRS13, DHRS2, DHRS7B, DHTKD1, DHX33, DHX36, DHX40, DHX8, DIAPH2, DIP2A, DIS3,
DIS3L2, DLEU1, DLGAP5, DLX2, DMAC2L, DMAP1, DMRT2, DNAAF5, DNAH14, DNAI3, DNAJA1, DNAJB4, DNAJB9, DNAJC11, DNAJC14, DNAJC2, DNAJC22, DNAJC3, DNM2, DNMT1, DOCK8, DOLPP1, DPH6, DQX1, DRG2,
DROSHA, DTL, DUS3L, DUSP12, DUSP28, DUSP6, DYNC2H1, DYNC2I1, DYNLRB2, DYNLT2, DYNLT4, DZIP3, E2F6, EARS2, EBLN3P, EBNA1BP2, ECHDC1, EDF1, EEA1, EED, EEF1AKMT1, EEFSEC, EFCAB11, EFCAB6, EFCAB7,
EFHD1, EHHADH, EID1, EIF2B3, EIF2S1, EIF3F, EIF3M, EIF4A2, EIF4E, EIF4E2, EIF4G3, EIF5A2, ELAC2, ELOC, ELOVL2, ELOVL4, ELOVL5, ELP2, ELP4, ENO1, ENO1-AS1, ENOSF1, ENPP2, ENTPD3-AS1, ENY2,
EPB41L4A-AS1, EPB41L5, EPHA3, EPM2A, EPM2AIP1, EPRS1, EPS15, ERCC1, ERCC6, ERCC6L, ERCC6L2-AS1, ERGIC2, ERH, ERI2, ERICH6, ERP29, ESCO1, ESF1, ETFDH, EWSAT1, EXD1, EXO5, EXOC1, EXTL2, EYA3,
EZH1, F11R, FAAH2, FAF1, FAM111A, FAM111B, FAM114A2, FAM124B, FAM135A, FAM13A, FAM151B, FAM153CP, FAM156A, FAM174A, FAM174B, FAM199X, FAM201A, FAM24B, FAM50B, FAM76A, FAN1, FANCA, FANCF, FANCL, FANCM,
FASTKD1, FASTKD2, FASTKD5, FBXL4, FBXO30, FBXO4, FBXO47, FBXO5, FCHO1, FCRLA, FDPS, FDXACB1, FGF14-IT1, FGFBP3, FH, FHIP2A, FHIP2B, FIG4, FIGNL1, FJX1, FKBPL, FLAD1, FLT3, FNIP1, FOXRED2,
FREM2, FRG1, FSTL5, FUBP1, FUCA2, FUT4, FYRD1, FZD2, FZD9, G2E3, G3BP1, GABPB1, GABPB2, GAD2, GALNTL6, GAPVD1, GAR1, GAS2L3, GBA1, GBA1LP, GCA, GCC1, GCFC2, GCLC, GCLM,
GCNT2, GDAP1, GEMIN2, GEMIN5, GFM1, GFM2, GGA1, GIN1, GINS3, GJB7, GK5, GLIPR1L2, GLS2, GMNN, GMPS, GNPDA2, GOLGA1, GOLGA5, GOLGB1, GOLT1B, GOPC, GORAB, GORASP2, GP1BB, GPAM,
GPATCH2, GPC6, GPHN, GPR180, GPR19, GPR37, GPR50, GPX1, GPX8, GREM2, GRPEL2, GSPT1, GSR, GSTA4, GTF2A1, GTF2A2, GTF2B, GTF2E1, GTF2H1, GTF3A, GTF3C2, GTF3C3, GTF3C4, GTF3C5, GTF3C6,
GTPBP10, GUCY1B1, GUF1, GUSBP1, GUSBP2, H2AC11, H2AC12, H2AC13, H2AC14, H2AC15, H2AC16, H2AC17, H2AC21, H2AC25, H2AC4, H2AC7, H2AC8, H2AX, H2AZ2, H2BC10, H2BC11, H2BC12, H2BC13, H2BC14, H2BC15,
H2BC17, H2BC26, H2BC7, H2BC8, H3-3B, H3C1, H3C2, H3C4, H4C3, HABP2, HACL1, HAND2, HAND2-AS1, HAS2-AS1, HAUS4, HAUS6, HAX1, HBS1L, HCCAT5, HDAC1, HDAC2, HEATR1, HEATR5A, HELQ, HELT,
HEMK1, HEMK2, HEPHL1, HERC5, HERPUD2, HFM1, HIBCH, HIF1AN, HIGD2A, HINT3, HJURP, HLA-E, HLTF, HMGB2, HMGCR, HMGCS1, HMGN3, HMGXB4, HMMR, HNMT, HNRNPA1, HNRNPA1P10, HNRNPF, HNRNPUL2, HNRNPUL2-BSCL2,
HPD, HPS3, HPS5, HPS6, HSD17B12, HSF2BP, HSPA9, HSPBAP1, HSPD1, HSPE1, HSPE1-MOB4, HSPH1, HTATIP2, HYCC2, HYMAI, IFI16, IFI6, IFIT2, IFIT3, IFNAR1, IFT140, IFT56, IFT70A, IFT70B, IFT80,
IGFL4, IK, IKZF3, IL17RB, IL18, IL4I1, IMMP1L, IMPACT, INCENP, ING4, INO80B, INO80B-WBP1, INO80C, INTS4, INTS7, IPO7, IRAK4, IREB2, IRS1, ISG20, ISY1, ISY1-RAB43, ITGB3BP, IWS1, JKAMP,
JPT1, KAT5, KAT7, KATNA1, KBTBD6, KBTBD7, KCNQ5, KCTD9, KDM1A, KDM3B, KDM4C, KDM8, KIAA0408, KIAA0586, KIAA1143, KIAA1191, KIAA1328, KIF15, KIF16B, KIF18A, KIF20A, KIF20B, KIF25, KIF2A, KIF2C,
KIF5C, KIFAP3, KLF5, KLF9, KLHDC10, KLHDC9, KLHL20, KLHL27, KLKP1, KMT5A, KPNA4, KPNB1, KRR1, KRTAP19-1, KRTAP4-6, KRTCAP2, KYAT3, L2HGDH, LACTB2, LAGE3, LAP3, LAPTM4B, LARP1B, LARP7, LAS1L,
LCA5, LCMT2, LDHA, LDHB, LEMD3, LENG1, LETMD1, LIN7C, LINC00472, LINC00526, LINC00921, LIPT1, LMCD1, LMNB1, LNP1, LPXN, LRIF1, LRIG2, LRP6, LRRC34, LRRC4C, LRRC61, LRRC8D, LRRC8E, LRRCC1,
LRRIQ1, LSM11, LSM6, LTV1, LUC7L2, LUZP6, LY6K, LZTFL1, M6PR, MAD2L1, MAD2L1BP, MAGED1, MAGEH1, MAGOH, MAP1B, MAP3K13, MAP3K7, MAP7D2, MAP9, MAPDA, MAPK14, MAPKBP1, MAT1A, MATCAP2, MBLAC2,
MCCC1, MCCC2, MCEE, MCTS1, MDC1, MDH1, MDH1B, MDN1, MECR, MED17, MED20, MED23, MED30, MED4, MED7, MEN1, METTL13, METTL14, METTL15, METTL16, METTL3, METTL5, MFAP1, MFAP3, MFGE8,
MGA, MGST3, MICU2, MIR153-2, MIR181A2HG, MIR2117, MIR3655, MIR374A, MIR3928, MIR4273, MIR4449, MIR4460, MIR4470, MIR4707, MIR545, MIR564, MIR658, MIR766, MIS12, MIS18BP1, MKKS, MKX, MLF1, MLH1, MLH3,
MLXIP, MMACHC, MMADHC, MMP13, MMS22L, MMUT, MNAT1, MNS1, MOB4, MON2, MORC2, MORF4L2, MPDU1, MPHOSPH10, MPHOSPH6, MPZL3, MR1, MRAS, MRE11, MRPL16, MRPL17, MRPL19, MRPL3, MRPL42, MRPL45P2,
MRPL48, MRPS10, MRPS14, MRPS18C, MRPS23, MRPS30, MRPS33, MSANTD4, MSL3B, MTERF1, MTF2, MTFR2, MTHFD1, MTHFD2, MTMR14, MTMR9, MTPN, MTR, MTRF1L, MTX3, MUC13, MYL12A, MYO19, MZT1, MZT2A,
N4BP2L2, NAA38, NAA50, NADK2, NAF1, NAGA, NAGK, NANP, NBEAL1, NBN, NBR2, NCAPD2, NCAPG, NCOA7, NDFIP2, NDST4, NDUFA12, NDUFA2, NDUFA5, NDUFAF4, NDUFB3, NEDD1, NEK3, NEMF, NEMP2,
NES, NFE2L1, NFIA, NFX1, NFYC, NGDN, NGLY1, NGRN, NHLRC1, NHSL1, NIP7, NIPAL1, NIPSNAP1, NIPSNAP3B, NKAPP1, NKTR, NLRP14, NMD3, NME1, NME1-NME2, NME6, NOC3L, NOL7, NOL8, NOP16,
NOS3, NOSIP, NR1D1, NR2C1, NR2C2AP, NR2E1, NR6A1, NRBF2, NRDC, NRIP3, NSA2, NSMCE4A, NSUN3, NSUN4, NUDCD1, NUDT15, NUDT9, NUF2, NUP155, NUP35, NUP43, NUP62, NUP62CL, NUP85, NUP88,
NUP98, NUS1, NUSAP1, OBI1, OCIAD1, OGT, OIP5, OPA1, OR10H3, OR10H4, OR2L13, ORC5, ORMDL1, OS9, OSCP1, OSGEP, OSGEPL1, OTUD3, OTUD6B, OTULIN, OXA1L, OXSM, OXSR1, PABPC4, PACRGL,
PAICS, PAIP2B, PAK4, PALB2, PARK7, PARP2, PARP4, PAXBP1, PC, PCDH9, PCDHGA1, PCDHGA11, PCDHGA3, PCDHGA9, PCDHGB1, PCDHGC3, PCNA-AS1, PCNP, PDCD2L, PDE12, PDE4A, PDE7B, PDIA4, PDK1, PDSS2,
PDZRN3, PEMT, PET117, PEX1, PEX13, PEX3, PFKFB2, PFKM, PGAP2, PGBD4, PGD, PGGT1B, PGPEP1L, PHAX, PHF20, PHF20L1, PHGDH, PI4K2A, PIAS1, PIBF1, PICALM, PIGB, PIGL, PIGW, PIH1D2,
PIK3C3, PIK3R3, PIKFYVE, PIP4P1, PIP5K1A, PLD4, PLEKHF2, PLK1, PLK2, PLOD2, PM20D1, PMS1, PMS2, PMVK, PNISR, PNPLA4, PNPO, PNPT1, POC1B, POC1B-GALNT4, POC5, PODXL2, POLDIP3, POLE2, POLE4,
POLI, POLR1F, POLR2I, POLR2K, POLR2M, POLR3A, POLR3B, POLR3G, POLR3K, POT1, POU4F1, PPAT, PPIC, PPIG, PPIH, PPIL4, PPOX, PPP2R3C, PPP2R5B, PPT1, PRCC, PRDX5, PRECSIT, PRELID3A, PRKAB1,
PRKAR1A, PRMT3, PRMT6, PRMT9, PRORP, PRPF18, PRPF3, PRPF38B, PRPSAP2, PRR11, PSMA3-AS1, PSMB6, PSMB7, PSMC1, PSMC6, PSMD14, PSMD3, PSMD6, PSMD9, PSPC1, PTENP1, PTER, PTGES3, PTGS2, PTK2B,
PTP4A1, PTP4A2, PTPDC1, PTRH2, PUF60, PUM1, PUM3, PURPL, PUS7L, PYM1, PYROXD1, QRFPR, QTRT2, RAB14, RAB18, RAB3GAP2, RAB4A, RABGAP1, RABGGTA, RABL3, RACGAP1, RAD50, RAD51AP1, RAD51C, RAD52,
RAD54B, RAD54L, RAD9B, RALBP1, RALGAPA1, RAMAC, RANBP2, RANBP6, RAPGEF6, RARS1, RASSF6, RBBP5, RBM12B, RBM14, RBM14-RBM4, RBM17, RBM26-AS1, RBM45, RBM48, RBMS2, RBMXL1, RBSN, RC3H2, RCCD1, RDM1,
RECQL, REEP3, REPS1, RFC1, RFC3, RFESD, RFK, RFWD3, RGS16, RGS2, RGS5, RHBDD1, RHEB, RHOJ, RIBC2, RIF1, RIOK2, RLIM, RMDN1, RMND1, RNF121, RNF125, RNF130, RNF135, RNF167,
RNF185, RNF19B, RNF216, RNF216P1, RNF24, RNF32, RNF7, RNFT2, RNU11, RNU12, RNU4ATAC, RNU6ATAC, ROCK1P1, RP9P, RPA2, RPAIN, RPE, RPF1, RPF2, RPH3AL, RPIA, RPL11, RPL22L1, RPL26, RPL26L1,
RPL27, RPL31, RPL32P3, RPL36A, RPL36A-HNRNPH2, RPL37, RPL39L, RPL4, RPL5, RPL6, RPL7L1, RPLP0, RPN1, RPP14, RPP40, RPPH1, RPRD1A, RPS12, RPS13, RPS14, RPS20, RPS29, RPS3A, RPS6KA5, RPS7,
RRP1, RRP15, RRP1B, RSAD1, RSBN1, RSPH3, RSPO2, RSRC1, RTL8A, RTL8B, RTTN, RUFY3, RUVBL1, RWDD1, SACK1D, SAE1, SAR1B, SASS6, SAYSD1, SCAF11, SCARNA2, SCFD1, SCFD2, SCLT1, SCYL3,
SDAD1, SDHAF2, SEC22B, SEC23IP, SECISBP2, SELENOI, SELENOK, SENP1, SEPSECS, SEPTIN7P9, SERPINB6, SETD6, SETDB2, SETMAR, SF3B5, SFPQ, SFT2D2, SFT2D3, SGO2, SGSM1, SGTA, SHC1, SIKE1, SKA2, SKA3,
SKIC3, SKIC8, SLBP, SLC12A2-DT, SLC12A4, SLC13A3, SLC17A5, SLC19A2, SLC1A3, SLC25A11, SLC25A20, SLC25A32, SLC25A33, SLC25A36, SLC25A46, SLC25A53, SLC33A1, SLC33A2, SLC35A4, SLC35B1, SLC35B3, SLC35D4, SLC38A6, SLC39A1, SLC39A10,
SLC39A6, SLC39A9, SLC3A2, SLC4A1AP, SLC60A2, SLC7A11, SLCO4C1, SLF2, SLFN12, SLITRK6, SMAP1, SMARCAD1, SMC1B, SMC3, SMC4, SMC5, SMG7, SMG7-AS1, SMG8, SMPD2, SNAI1, SNAPC5, SNF8, SNHG1, SNHG5,
SNHG6, SNHG8, SNIP1, SNORD104, SNORD116-8, SNORD12, SNORD25, SNRNP48, SNRPB2, SNRPC, SNRPD1, SNX14, SNX16, SNX19, SOAT1, SOX4, SP5, SPAG1, SPAG16, SPAG4, SPATA17, SPATA41, SPDL1, SPEF2, SPG11,
SPOCD1, SPOP, SPOPL, SPRY1, SPRYD7, SPTLC2, SREK1IP1, SRFBP1, SRP19, SRP54, SRP9, SRRM2, SRSF10, SSBP1, SSU72, SSX2IP, ST13, STARD3NL, STAT1, STAT2, STC1, STIL, STK25, STK38L, STXBP3,
SUB1, SUCLG1, SULF1, SULT1C4, SUMO1P3, SUPT7L, SURF6, SUZ12, SYAP1, SYCE2, SYCP2L, TACC2, TACO1, TAF1B, TAF5, TARM1, TARS1, TASOR2, TATDN2, TBC1D12, TBC1D15, TBC1D19, TBC1D20, TBCB, TBL1X,
TCERG1, TCF12, TCFL5, TCP1, TCTN3, TDP1, TDP2, TDRKH, TEKT4P2, TENT2, TENT5A, TERC, TERF1, TESK2, TEX19, TEX22, TFG, TGDS, TGFB2, THADA, THAP5, THAP7, THAP7-AS1, THAP9, THEM4,
THG1L, THNSL1, THOC2, THUMPD3, TIGD1, TIGD7, TIMELESS, TIMM10, TIMM21, TIMM22, TIMM9, TINF2, TIPARP, TIPIN, TIPRL, TLL2, TLR5, TLX3, TM2D1, TM9SF1, TMBIM4, TMBIM6, TMCO1, TMCO6, TMED1,
TMED7, TMED7-TICAM2, TMEM101, TMEM106B, TMEM108, TMEM116, TMEM135, TMEM138, TMEM167B, TMEM168, TMEM170A, TMEM18, TMEM183A, TMEM183BP, TMEM184C, TMEM198B, TMEM207, TMEM41A, TMEM42, TMEM45A, TMEM69, TMEM70, TMEM71, TMEM97, TMX3,
TNPO3, TOB2P1, TOMM5, TOMM6, TOMM70, TOP2A, TOP3B, TOPORS, TPBG, TPGS2, TPI1P2, TPK1, TPR, TPRKB, TPX2, TRA2B, TRAF6, TRAM1L1, TRAPPC6B, TRDMT1, TRIM24, TRIM33, TRIM35, TRIM37, TRIM38,
TRIM44, TRIM46, TRIM59, TRIM68, TRIP4, TRMT10C, TRMT11, TRMT112, TRMT13, TRMT5, TRO, TRPM7, TSEN15, TSFM, TSGA10, TSPAN19, TSPYL4, TSR2, TTC12, TTC14, TTC23L, TTC32, TTC33, TTC5, TTI2,
TTK, TTLL1, TUBAL3, TUBGCP3, TXLNB, TXNDC16, TXNL1, TYW2, TYW3, U2SURP, UBALD2, UBAP2L, UBB, UBC, UBE2C, UBE2D3, UBE2D4, UBE2S, UBE2T, UBE2V2, UBE3D, UBE4A, UBFD1, UBLCP1, UBOX5,
UBQLN1, UBR2, UBR4, UBTF, UBXN4, UFD1, UHRF2, UIMC1, ULBP1, UMPS, UPRT, URGCP, USF1, USP1, USP14, USP15, USP37, USP4, USP53, USPL1, UTP11, UTP14A, UTP18, UTP23, UTP25,
UTP3, UXT, VAMP4, VANGL1, VIM, VMP1, VPS26C, VPS29, VPS36, VPS45, VPS72, VRK2, VTA1, VTRNA1-3, WARS2, WASF2, WASHC4, WDPCP, WDR11, WDR12, WDR17, WDR19, WDR27, WDR36, WDR43,
WDR77, WDR89, WTAP, XKR8, XKR9, XPNPEP3, XXYLT1, YEATS4, YJU2B, YLPM1, YPEL5, YTHDC2, YTHDF2, ZBBX, ZBED11, ZBTB11, ZBTB14, ZBTB40, ZBTB5, ZCCHC18, ZCCHC4, ZCCHC7, ZCCHC8, ZCWPW1, ZDHHC5,
ZFAND4, ZFP14, ZFP37, ZFP69B, ZFR, ZFYVE27, ZMAT1, ZMAT4, ZMYM1, ZNF112, ZNF12, ZNF143, ZNF165, ZNF175, ZNF180, ZNF181, ZNF184, ZNF214, ZNF215, ZNF221, ZNF223, ZNF226, ZNF229, ZNF230, ZNF234,
ZNF239, ZNF24, ZNF25, ZNF253, ZNF256, ZNF266, ZNF271P, ZNF280A, ZNF280B, ZNF280C, ZNF283, ZNF284, ZNF285, ZNF287, ZNF292, ZNF30, ZNF300, ZNF302, ZNF32, ZNF331, ZNF33B, ZNF350, ZNF354B, ZNF391, ZNF397,
ZNF408, ZNF416, ZNF420, ZNF426, ZNF428, ZNF429, ZNF438, ZNF442, ZNF443, ZNF471, ZNF473, ZNF501, ZNF502, ZNF506, ZNF510, ZNF518A, ZNF518B, ZNF542P, ZNF551, ZNF554, ZNF559, ZNF559-ZNF177, ZNF561, ZNF562, ZNF566,
ZNF568, ZNF569, ZNF571, ZNF573, ZNF582, ZNF585A, ZNF594, ZNF599, ZNF606, ZNF607, ZNF616, ZNF620, ZNF628, ZNF630, ZNF644, ZNF649, ZNF669, ZNF670, ZNF670-ZNF695, ZNF678, ZNF681, ZNF682, ZNF691, ZNF701, ZNF75A,
ZNF772, ZNF773, ZNF780B, ZNF783, ZNF793, ZNF799, ZNF829, ZNF830, ZNF845, ZNF846, ZNF847P, ZNF85, ZNF850, ZNF879, ZNF880, ZNF93, ZNHIT3, ZNHIT6, ZRANB2, ZRANB3, ZSCAN12, ZSCAN2, ZSCAN23, ZSCAN25, ZSCAN30,
ZSWIM2, ZUP1, ZWILCH, ZWINT, ZYG11A, ZZEF1, ZZZ3
